iron ion transmembrane transport
Homo sapiens, Gene Ontology annotations

A process in which an iron ion is transported from one side of a membrane to the other by means of some agent such as a transporter or pore.

Identifier: GO:0034755
Synonyms: iron ion membrane transport; transmembrane iron transport
Parent terms: is a iron ion transport; is a monoatomic cation transmembrane transport
Child terms with annotated genes: heme transmembrane transport (2); iron import into the mitochondrion (2); iron ion import across plasma membrane (2); iron-sulfur cluster transmembrane transport (1); iron ion export across plasma membrane (1)
Aspect: biological process
Evidence codes: IBA biological aspect of ancestor; IDA direct assay; IEA electronic annotation; IMP mutant phenotype; ISS sequence or structural similarity

Genes annotated directly (7):
- SLC11A1 (solute carrier family 11 member 1): involved in, IBA
- SLC39A14 (solute carrier family 39 member 14): involved in, IMP PMID:20682781; IEA
- SLC40A1 (solute carrier family 40 member 1): involved in, IMP PMID:12091367; IEA; IBA
- SCARA5 (scavenger receptor class A member 5): involved in, IEA; ISS
- MCOLN1 (mucolipin TRP cation channel 1): involved in, IMP PMID:18794901; IEA
- SLC11A2 (solute carrier family 11 member 2): involved in, IDA (has start location endosome; has end location cytosol; has input iron(2+)) PMID:17293870; IBA; IEA
- ABCB7 (ATP binding cassette subfamily B member 7): involved in, IDA PMID:17192393; IEA

Genes annotated directly: involved in, IEA (4):
MMGT1, MCOLN2, TTYH1, ABCB6

Further genes annotated to more specific terms (5):
ABCC5, CYBRD1, SLC25A28, SLC25A37, SLC39A8
